Organism: Homo sapiens
Source: miEAA, miRWalk GO mature

microRNAs (90):
hsa-let-7a-5p, hsa-let-7b-5p, hsa-let-7c-5p, hsa-let-7d-5p, hsa-miR-1-3p, hsa-miR-101-3p, hsa-miR-106a-5p, hsa-miR-106b-5p, hsa-miR-107, hsa-miR-122-5p, hsa-miR-124-3p, hsa-miR-1245a, hsa-miR-125a-5p, hsa-miR-125b-5p, hsa-miR-126-3p, hsa-miR-128-3p, hsa-miR-132-3p, hsa-miR-133a-3p, hsa-miR-134-5p, hsa-miR-137-3p, hsa-miR-140-5p, hsa-miR-145-5p, hsa-miR-146a-5p, hsa-miR-147a, hsa-miR-148b-3p,
hsa-miR-150-5p, hsa-miR-155-5p, hsa-miR-15a-5p, hsa-miR-15b-5p, hsa-miR-16-5p, hsa-miR-17-5p, hsa-miR-185-5p, hsa-miR-18a-5p, hsa-miR-192-5p, hsa-miR-195-5p, hsa-miR-197-3p, hsa-miR-19a-3p, hsa-miR-200b-3p, hsa-miR-200c-3p, hsa-miR-204-5p, hsa-miR-205-5p, hsa-miR-20a-5p, hsa-miR-20b-5p, hsa-miR-21-5p, hsa-miR-214-3p, hsa-miR-215-5p, hsa-miR-216a-5p, hsa-miR-224-5p, hsa-miR-26b-5p, hsa-miR-27b-3p,
hsa-miR-29a-3p, hsa-miR-29b-3p, hsa-miR-29c-3p, hsa-miR-302d-3p, hsa-miR-30a-3p, hsa-miR-30a-5p, hsa-miR-30b-5p, hsa-miR-30c-5p, hsa-miR-31-5p, hsa-miR-320a-3p, hsa-miR-324-5p, hsa-miR-330-3p, hsa-miR-331-3p, hsa-miR-335-5p, hsa-miR-340-5p, hsa-miR-34a-5p, hsa-miR-34b-3p, hsa-miR-34b-5p, hsa-miR-361-5p, hsa-miR-372-3p, hsa-miR-373-3p, hsa-miR-375-3p, hsa-miR-378a-3p, hsa-miR-383-5p, hsa-miR-424-5p,
hsa-miR-484, hsa-miR-488-3p, hsa-miR-503-5p, hsa-miR-504-5p, hsa-miR-520g-3p, hsa-miR-520h, hsa-miR-608, hsa-miR-615-3p, hsa-miR-7-5p, hsa-miR-744-5p, hsa-miR-9-5p, hsa-miR-92a-3p, hsa-miR-93-3p, hsa-miR-93-5p, hsa-miR-98-5p

microRNA set: GO0030141 secretory granule
